# Focal Adhesion-PI3K-Akt-mTOR-signaling pathway

Organism: Homo sapiens
Source: miEAA, miRPathDB WikiPathways mature

microRNAs (121):
- hsa-miR-1-5p
- hsa-miR-101-3p
- hsa-miR-105-5p
- hsa-miR-107
- hsa-miR-1179
- hsa-miR-1185-1-3p
- hsa-miR-1255a
- hsa-miR-1255b-5p
- hsa-miR-125a-5p
- hsa-miR-125b-5p
- hsa-miR-126-3p
- hsa-miR-128-3p
- hsa-miR-1288-3p
- hsa-miR-132-3p
- hsa-miR-133a-3p
- hsa-miR-133b
- hsa-miR-135a-5p
- hsa-miR-138-5p
- hsa-miR-140-5p
- hsa-miR-141-3p
- hsa-miR-143-3p
- hsa-miR-145-5p
- hsa-miR-148a-3p
- hsa-miR-152-3p
- hsa-miR-153-3p
- hsa-miR-1537-3p
- hsa-miR-155-5p
- hsa-miR-15a-5p
- hsa-miR-15b-5p
- hsa-miR-16-5p
- hsa-miR-181a-5p
- hsa-miR-182-5p
- hsa-miR-184
- hsa-miR-185-5p
- hsa-miR-195-5p
- hsa-miR-196b-3p
- hsa-miR-196b-5p
- hsa-miR-198
- hsa-miR-199a-3p
- hsa-miR-199a-5p
- hsa-miR-200b-3p
- hsa-miR-200c-3p
- hsa-miR-200c-5p
- hsa-miR-206
- hsa-miR-21-5p
- hsa-miR-214-3p
- hsa-miR-218-5p
- hsa-miR-22-3p
- hsa-miR-223-3p
- hsa-miR-224-5p
- hsa-miR-23a-3p
- hsa-miR-26a-5p
- hsa-miR-27a-3p
- hsa-miR-27b-3p
- hsa-miR-2861
- hsa-miR-296-5p
- hsa-miR-299-5p
- hsa-miR-29a-3p
- hsa-miR-29b-1-5p
- hsa-miR-29b-3p
- hsa-miR-29c-3p
- hsa-miR-30a-5p
- hsa-miR-3169
- hsa-miR-34b-5p
- hsa-miR-34c-5p
- hsa-miR-365a-3p
- hsa-miR-3690
- hsa-miR-378a-3p
- hsa-miR-378b
- hsa-miR-378c
- hsa-miR-378d
- hsa-miR-378e
- hsa-miR-378f
- hsa-miR-378h
- hsa-miR-378i
- hsa-miR-422a
- hsa-miR-424-5p
- hsa-miR-425-5p
- hsa-miR-4254
- hsa-miR-4263
- hsa-miR-4281
- hsa-miR-429
- hsa-miR-4310
- hsa-miR-433-3p
- hsa-miR-448
- hsa-miR-451a
- hsa-miR-452-5p
- hsa-miR-4643
- hsa-miR-4740-5p
- hsa-miR-4789-5p
- hsa-miR-487a-3p
- hsa-miR-487b-3p
- hsa-miR-494-3p
- hsa-miR-495-3p
- hsa-miR-497-5p
- hsa-miR-503-5p
- hsa-miR-5089-3p
- hsa-miR-515-3p
- hsa-miR-518c-5p
- hsa-miR-519e-3p
- hsa-miR-520g-5p
- hsa-miR-542-3p
- hsa-miR-543
- hsa-miR-550a-3p
- hsa-miR-576-5p
- hsa-miR-582-5p
- hsa-miR-584-5p
- hsa-miR-585-3p
- hsa-miR-590-5p
- hsa-miR-663a
- hsa-miR-6732-5p
- hsa-miR-6764-3p
- hsa-miR-6808-3p
- hsa-miR-6824-3p
- hsa-miR-7-1-3p
- hsa-miR-7-5p
- hsa-miR-7157-5p
- hsa-miR-718
- hsa-miR-744-5p
- hsa-miR-7705
- hsa-miR-98-3p
